Set: ribosomal small subunit biogenesis (GO:0042274)
Species: Saccharomyces cerevisiae
Database: YeastEnrichr library GO Biological Process 2018
Set type: genes annotated to a Gene Ontology biological process

Genes (66):
BUD22 DIP2 DRS2 EMG1 ENP2 GEP3 HAS1 HRR25 IMP3 IMP4 KRE33 KRR1 LSM6 LSM7 LTV1 MRPS18 NEW1 NOB1 NOC4 NOP13 NOP14 NOP6 NSR1 PRP43 RIO1
RIO2 ROK1 RPS0A RPS0B RPS10A RPS10B RPS11A RPS11B RPS14A RPS14B RPS15 RPS17A RPS17B RPS19A RPS19B RPS27A RPS27B RPS28A RPS28B RPS31 RPS5 RPS7A RPS7B RRP14 RRP36
RRP5 RRP7 RSM19 RSM7 SAC3 SGD1 SNU13 SQS1 TMA23 TRM112 TSR3 TSR4 UTP21 UTP25 UTP30 YAR1
